# GDP biosynthetic process

Organism: Macaca mulatta
Source: Gene Ontology annotations
Aspect: biological process
Evidence codes: IBA biological aspect of ancestor

The chemical reactions and pathways resulting in the formation of GDP, guanosine 5'-diphosphate.

Genes annotated directly (1):
- GUK1 (guanylate kinase 1): involved in, IBA

Identifier: GO:0046711
Synonyms: GDP anabolism; GDP biosynthesis; GDP formation; GDP synthesis
Parent terms: is a purine ribonucleotide biosynthetic process; is a purine ribonucleoside diphosphate biosynthetic process; is a GDP metabolic process
